OTX2 (Homo sapiens): relations recorded in curated interaction databases

OTX2 interacts with APP (BioGRID) [PMID 21244100, 21832049]; ASIC4 (IntAct/BioGRID) [PMID 32296183]; ATP6V1G3 (IntAct/BioGRID) [PMID 32296183]; ATXN1 (IntAct/BioGRID/HPRD) [PMID 16713569, 23275563, 32814053]; AURKC (IntAct/BioGRID) [PMID 32296183]; B4GALNT2 (IntAct/BioGRID) [PMID 32296183]; BCOR (BioGRID) [PMID 26687479]; BNIP2 (IntAct/BioGRID) [PMID 32296183]; CDK3 (IntAct/BioGRID) [PMID 32296183]; CDK4 (IntAct/BioGRID) [PMID 22094256]; DDX46 (BioGRID) [PMID 33961781]; DDX49 (BioGRID) [PMID 33961781]; DMBX1 (HPRD) [PMID 15890343]; DYNC1H1 (IntAct) [PMID 32814053]; FOXA2 (BioGRID/HPRD) [PMID 10623575, 12642491]; GPR45 (IntAct/BioGRID) [PMID 32296183]; GTF2F2 (BioGRID) [PMID 33961781]; GUCA1B (IntAct/BioGRID) [PMID 32296183]; HIKESHI (IntAct/BioGRID) [PMID 32296183]; HNF1B (IntAct/BioGRID) [PMID 32296183]; HOMER3 (IntAct/BioGRID) [PMID 32296183]; HSD3B7 (IntAct/BioGRID) [PMID 32296183]; IQGAP1 (IntAct/BioGRID) [PMID 32296183]; JPT1 (IntAct/BioGRID) [PMID 32296183]; KLF3 (IntAct/BioGRID) [PMID 32296183].
OTX2 interacts with LHX1 (BioGRID) [PMID 10623575]; M1AP (IntAct/BioGRID) [PMID 32296183]; MAP7 (BioGRID) [PMID 33961781]; MITF (HPRD) [PMID 12663655]; NAA50 (IntAct/BioGRID) [PMID 32296183]; NANOG (BioGRID) [PMID 26687479]; OR1L3 (IntAct/BioGRID) [PMID 32296183]; OR6C1 (IntAct/BioGRID) [PMID 32296183]; PAK1 (IntAct) [PMID 32814053]; PDK1 (BioGRID) [PMID 33961781]; POLDIP3 (BioGRID) [PMID 32296183]; POU5F1 (BioGRID) [PMID 26687479]; RBM47 (IntAct/BioGRID) [PMID 32296183]; RBMXL1 (BioGRID) [PMID 33961781]; RNASE11 (IntAct/BioGRID) [PMID 32296183]; RPS26 (IntAct/BioGRID) [PMID 32296183]; RTCA (IntAct/BioGRID) [PMID 32296183]; SMARCB1 (IntAct/BioGRID) [PMID 27229929]; SNRPA (IntAct/BioGRID) [PMID 32296183]; TBCEL (IntAct/BioGRID) [PMID 32296183]; TENT5B (IntAct/BioGRID) [PMID 32296183]; TLE4 (HPRD) [PMID 15105370]; TMEM11 (IntAct/BioGRID) [PMID 32296183]; TNPO2 (IntAct/BioGRID) [PMID 32296183]; TRMT10B (IntAct/BioGRID) [PMID 32296183].
OTX2 interacts with ZC3H10 (IntAct/BioGRID) [PMID 32296183]; ZDHHC17 (IntAct/BioGRID) [PMID 24705354]; ZNF765 (IntAct/BioGRID) [PMID 32296183]; ZNHIT1 (IntAct/BioGRID) [PMID 32296183].